Organism: Rattus norvegicus
Source: Rat Genome Database disease ontology annotations
Evidence codes: ISO sequence orthology; ISS sequence or structural similarity

Genes annotated directly (2):
- Apob (apolipoprotein B): ISS from MouseDO
- Angptl3 (angiopoietin-like 3): ISO from CTD; ISO from OMIM

Disease: familial hypobetalipoproteinemia 2
A hypobetalipoproteinemia that has material basis in homozygous or compound heterozygous mutation in the ANGPTL3 gene on chromosome 1p31.
Identifier: DOID:0111061
Synonyms: ANGPTL3-RELATED CONDITION; Fhbl2; Hypobetalipoproteinemia, familial, 2; HYPOLIPIDEMIA, FAMILIAL, COMBINED
Parent terms: is a hypobetalipoproteinemia
